Organism: Homo sapiens
Source: Human Phenotype Ontology gene annotations

Genes with this phenotype in their diseases (2):
- MT-TE (mitochondrially encoded tRNA glutamic acid): Myopathy and diabetes mellitus (ORPHA:2596, occasional)
- MYH7 (myosin heavy chain 7): Laing distal myopathy (ORPHA:59135, frequent)

Phenotype: Weakness of orbicularis oculi muscle
Reduced strength of the orbicularis oculi, the circumorbital muscle in the face that closes the eyelid.
Identifier: HP:0012507
Synonyms: Weakness of orbicularis oculi muscles
Parent terms: is a Muscle weakness; is a Weakness of facial musculature
